Delta14-sterol reductase activity
Bos taurus, Gene Ontology annotations

Catalysis of the reaction: NADP+ + 4,4-dimethyl-5-alpha-cholesta-8,24-dien-3-beta-ol = NADPH + H+ + 4,4-dimethyl-5-alpha-cholesta-8,14,24-trien-3-beta-ol.

Identifier: GO:0050613
Synonyms: C-14 sterol reductase activity; D14-sterol reductase activity; sterol C-14 reductase activity
Parent terms: is a oxidoreductase activity, acting on the CH-CH group of donors, NAD or NADP as acceptor
Aspect: molecular function
Evidence codes: EXP inferred from experiment; IBA biological aspect of ancestor; IDA direct assay; IEA electronic annotation

Genes annotated directly (2):
- LBR (lamin B receptor): enables, IEA
- TM7SF2 (transmembrane 7 superfamily member 2): enables, EXP PMID:11784322; IDA PMID:16784888; IEA; IBA
